# absent optic chiasm

Organism: Mus musculus
Source: Mouse Genome Informatics, Mammalian Phenotype annotations of single-gene genotypes

absence of the flattened quadrangular body that is the point of crossing of the fibers of the optic nerves

Genes whose perturbation gives this phenotype (7):
- Vsx2 (visual system homeobox 2): Vsx2<or>/Vsx2<or> PMID:13994395
- Rpgrip1l (Rpgrip1-like): Rpgrip1l<tm1a(EUCOMM)Wtsi>/Rpgrip1l<tm1a(EUCOMM)Wtsi>
- Psph (phosphoserine phosphatase): Psph<tm1a(EUCOMM)Hmgu>/Psph<tm1a(EUCOMM)Hmgu>
- Smg9 (SMG9 nonsense mediated mRNA decay factor): Smg9<tm1b(EUCOMM)Wtsi>/Smg9<tm1b(EUCOMM)Wtsi>
- Vax1 (ventral anterior homeobox 1): Vax1<tm1Pgr>/Vax1<tm1Pgr> PMID:10601036
- Pax2 (paired box 2): Pax2<tm1Pgr>/Pax2<tm1Pgr> PMID:8951055
- Morc2a (microrchidia 2A): Morc2a<em1(IMPC)Wtsi>/Morc2a<em1(IMPC)Wtsi>

Identifier: MP:0009771
Synonyms: absent optic chiasma; absent optic decussation
Parent terms: is a abnormal optic chiasm morphology
